GO term: regulation of cobalamin catabolic process
Species: Xenopus tropicalis
Database: Gene Ontology annotations
Description: Any process that modulates the frequency, rate or extent of cobalamin (vitamin B12) catabolic process.
Identifier: GO:0106064
Parent terms: is a regulation of tetrapyrrole metabolic process
Regulates: regulates cobalamin metabolic process
Aspect: biological process
Evidence codes: IBA biological aspect of ancestor; IEA electronic annotation

Genes annotated directly (1):
- clybl (citrate lyase beta like): acts upstream of or within, IEA | involved in, IBA
